Organism: Homo sapiens
Source: Rat Genome Database disease ontology annotations
Evidence codes: IAGP association of genotype and phenotype; ISS sequence or structural similarity

Genes annotated directly (42):
- PIGO (phosphatidylinositol glycan anchor biosynthesis class O): IAGP from ClinVar PMID:25741868
- TCOF1 (treacle ribosome biogenesis factor 1): IAGP from ClinVar PMID:28492532
- HKDC1 (hexokinase domain containing 1): IAGP from ClinVar PMID:25741868
- NOTCH2 (notch receptor 2): IAGP from ClinVar PMID:19445024
- AMER1 (APC membrane recruitment protein 1): IAGP from ClinVar PMID:25741868
- AXIN2 (axin 2): IAGP PMID:19119171
- CDH1 (cadherin 1): IAGP from ClinVar PMID:25741868; IAGP from ClinVar PMID:32260281
- MT-ATP6 (mitochondrially encoded ATP synthase 6): IAGP from ClinVar PMID:27450679
- MED12 (mediator complex subunit 12): IAGP from ClinVar PMID:25741868
- KCNJ2 (potassium inwardly rectifying channel subfamily J member 2): IAGP from ClinVar PMID:11371347
- LOXHD1 (lipoxygenase homology PLAT domains 1): susceptibility, IAGP PMID:27242896
- MAP2K2 (mitogen-activated protein kinase kinase 2): IAGP from ClinVar PMID:16439621
- SETD5 (SET domain containing 5): IAGP from ClinVar PMID:28492532
- MKS1 (MKS transition zone complex subunit 1): IAGP from ClinVar PMID:16415886
- SCN4A (sodium voltage-gated channel alpha subunit 4): IAGP from ClinVar PMID:1310898
- MAP2K1 (mitogen-activated protein kinase kinase 1): IAGP from ClinVar PMID:25741868
- ACSS2 (acyl-CoA synthetase short chain family member 2): IAGP from ClinVar PMID:25741868; IAGP PMID:27229527; IAGP PMID:28543373
- FRAS1 (Fraser extracellular matrix complex subunit 1): IAGP from ClinVar PMID:25741868
- MEIS2 (Meis homeobox 2): IAGP from ClinVar; IAGP PMID:24678003
- COL9A1 (collagen type IX alpha 1 chain): IAGP from ClinVar PMID:25741868
- GSTT1 (glutathione S-transferase theta 1): susceptibility, IAGP PMID:11505167
- CHD7 (chromodomain helicase DNA binding protein 7): IAGP from ClinVar PMID:16155193; IAGP from ClinVar PMID:17684005
- VWA8 (von Willebrand factor A domain containing 8): IAGP from ClinVar; IAGP from ClinVar PMID:25741868
- COL11A2 (collagen type XI alpha 2 chain): IAGP from ClinVar PMID:25741868
- KLHL15 (kelch like family member 15): IAGP from ClinVar PMID:25741868
- TTN (titin): IAGP from ClinVar PMID:18414213
- CEP70 (centrosomal protein 70): IAGP from ClinVar PMID:19254375
- MITF (melanocyte inducing transcription factor): IAGP from ClinVar PMID:10578055
- NAA15 (N-alpha-acetyltransferase 15, NatA auxiliary subunit): IAGP from ClinVar PMID:25741868
- MYH9 (myosin heavy chain 9): IAGP PMID:17337617; IAGP PMID:18716610; IAGP PMID:19320731; 1 more
- PHYH (phytanoyl-CoA 2-hydroxylase): IAGP PMID:27229527
- GJA1 (gap junction protein alpha 1): IAGP from ClinVar PMID:28492532
- FAM20C (FAM20C golgi associated secretory pathway kinase): IAGP from ClinVar PMID:25741868
- LRP6 (LDL receptor related protein 6): IAGP from ClinVar PMID:22813217; IAGP from ClinVar PMID:23806086
- P3H1 (prolyl 3-hydroxylase 1): IAGP from ClinVar PMID:25741868
- KAT6A (lysine acetyltransferase 6A): IAGP from ClinVar PMID:25741868
- NDST1 (N-deacetylase and N-sulfotransferase 1): IAGP from ClinVar PMID:25741868
- RYR1 (ryanodine receptor 1): IAGP from ClinVar PMID:22473935
- RBM15 (RNA binding motif protein 15): IAGP from ClinVar PMID:25741868
- TFAP2A (transcription factor AP-2 alpha): ISS from MouseDO
- SLC39A13 (solute carrier family 39 member 13): IAGP from ClinVar PMID:28492532
- MSX1 (msh homeobox 1): ISS from MouseDO

Genes annotated directly: IAGP from ClinVar (15):
- ASH1L (ASH1 like histone lysine methyltransferase)
- CHD2 (chromodomain helicase DNA binding protein 2)
- EFTUD2 (elongation factor Tu GTP binding domain containing 2)
- FST (follistatin)
- GDF11 (growth differentiation factor 11)
- GRIN2D (glutamate ionotropic receptor NMDA type subunit 2D)
- HNRNPK (heterogeneous nuclear ribonucleoprotein K)
- HNRNPU (heterogeneous nuclear ribonucleoprotein U)
- MACF1 (microtubule actin crosslinking factor 1)
- MT-CYB (mitochondrially encoded cytochrome b)
- MYH3 (myosin heavy chain 3)
- OGT (O-linked N-acetylglucosamine (GlcNAc) transferase)
- RYK (receptor like tyrosine kinase)
- SCN8A (sodium voltage-gated channel alpha subunit 8)
- SRCAP (Snf2 related CREBBP activator protein)

Shown not to apply (1):
- GSTM1 (glutathione S-transferase mu 1): no association, IAGP PMID:11471167

Further genes annotated to more specific terms (226):
ABCA4 ABL1 ACTB ADAMTS20 ADAMTSL1 AFF2 AFF3 ALX1 AMOTL1 ANKRD11 AP2M1 APC2 ARHGAP29 ARID1A ARID1B ASXL3 B3GLCT BCHE BHMT2 BICD2 BMP4 BNC2 BRAF C2CD3 CACNA1C
CACNA1E CASK CBFB CC2D2A CDC42 CDH11 CECR2 CEP120 CFAP57 CHD4 CHST3 CHUK COL11A1 COL21A1 COL2A1 CREBBP CSNK2B CTC1 CTCF CTNND1 DDX3X DLG1 DLX4 DNAH11 DYNC2H1
EGF EP300 ESRP2 FAT4 FGF1 FGF10 FGF2 FGF3 FGF7 FGF8 FGF9 FGFR1 FGFR2 FGFR3 FLNA FLNB FOXE1 FOXG1 FRMPD4 FRYL FZD4 GATA6 GBE1 GDF6 GDI1
GLI3 GNB1 GOLGB1 GRHL3 GRIN2B GZF1 HBB HCFC1 HOXA2 HOXC13 HUWE1 HYAL2 IDH2 INPP1 INPP5E IRAK1 IRF6 JAG2 KAT6B KCNK9 KCNT1 KDM1A KDM5B KIF1A KIF7
KLHL40 KLHL7 KMT2C KMT2D LOXL3 LRRC32 LRRC8A MAFB MAG MAPRE2 MAU2 MED25 MEG3 MID1 MMP25 MMP3 MN1 MNT MTFMT MTHFD1 MTHFR MTHFS MTR MYC MYH6
MYO7A NDC1 NEB NECTIN1 NECTIN2 NEDD4L NEK9 NIPBL NOG NOS3 NTN1 NUP188 OFD1 PACS2 PAX6 PAX9 PDGFRA PGAP3 PGM1 PHF6 PIBF1 PIEZO2 PIGL PITX2 PKD1L1
PKHD1 PLEKHA5 PLEKHA7 PLOD2 POMT1 PPP3CA PRMT1 PTCH1 PVR RAB3GAP1 RAB3GAP2 RAC1 RARG RECQL4 RERE RIC1 RIPK4 ROR2 RUNX2 SATB2 SDC2 SF3B4 SHANK1 SHH SHOX2
SIM2 SIN3A SIX2 SKI SLC19A1 SLC2A1 SMARCA2 SMARCA4 SMC1A SMCHD1 SOX11 SOX9 SPECC1L SPRY2 SPTAN1 SRD5A2 STAC3 STAG2 SUMO1 SYNCRIP TAF1 TAF1B TAPT1 TBX1 TBX10
TBX2 TBX22 TCF12 TCN2 TENM4 TGDS TGFB1 TGFB2 TGFB3 TGFBR2 TLK2 TMCO1 TNFRSF13B TNXB TOX3 TP63 TUBB TYMS UBE2I VHL YAP1 ZBTB10 ZC4H2 ZEB1 ZFHX4
ZNF532

Disease: orofacial cleft
A physical disorder that is characterized by cleft lip and/or cleft palate that result in feeding, speech and hearing problems caused by failures during development.
Identifier: DOID:0050567
Synonyms: CLEFT LIP/PALATE; cleft lip or cleft palate; nonsyndromic cleft lip/palate; nonsyndromic orofacial cleft; OFC; orofacial clefting
Parent terms: is a physical disorder; is a syndrome; is a Jaw Abnormalities; is a Mouth Abnormalities; is a lip disease
Child terms with annotated genes: craniofaciocardiohepatic syndrome (1); orofacial cleft 1 (16); orofacial cleft 5 (1); orofacial cleft 7 (1); orofacial cleft 8 (1); orofacial cleft 10 (2); orofacial cleft 11 (1); orofacial cleft 15 (1); orofacial cleft 6 (1); oblique facial clefting 1 (1); cleft palate (212); CATIFA Syndrome (1); CLEFT LIP AND PALATE-CRANIOFACIAL DYSMORPHISM-CONGENITAL HEART DEFECT-HEARING LOSS SYNDROME (1); cleft lip (83)
